Organism: Mus musculus
Source: Gene Ontology annotations
Aspect: biological process
Evidence codes: IDA direct assay; IEA electronic annotation; IEP expression pattern; IGI genetic interaction; IMP mutant phenotype; ISO sequence orthology; ISS sequence or structural similarity

Genes annotated directly (25):
- Adcy7 (adenylate cyclase 7): involved in, ISS; IEA; ISO
- Ccl7 (C-C motif chemokine ligand 7): involved in, ISO; IEA
- Glra1 (glycine receptor, alpha 1 subunit): involved in, ISS; IEA; ISO
- Glra2 (glycine receptor, alpha 2 subunit): involved in, IEA; ISO
- Hoxa1 (homeobox A1): acts upstream of or within, IEP PMID:19091803
- Itpr2 (inositol 1,4,5-triphosphate receptor 2): acts upstream of or within, IMP PMID:21436055
- Mir10a (microRNA 10a): acts upstream of or within, IDA PMID:19091803
- Mir10b (microRNA 10b): acts upstream of or within, IDA PMID:19091803
- Mir145a (microRNA 145a): acts upstream of or within, IDA PMID:19091803
- Mir152 (microRNA 152): acts upstream of or within, IDA PMID:19091803
- Mir154 (microRNA 154): acts upstream of or within, IEP PMID:19091803
- Mir200a (microRNA 200a): acts upstream of or within, IEP PMID:19091803
- Mir296 (microRNA 296): acts upstream of or within, IEP PMID:19091803
- Mir29c (microRNA 29c): acts upstream of or within, IEP PMID:19091803
- Mir30a (microRNA 30a): acts upstream of or within, IDA PMID:19091803
- Mir30e (microRNA 30e): acts upstream of or within, IEP PMID:19091803
- Mir339 (microRNA 339): acts upstream of or within, IEP PMID:19091803
- Mir362 (microRNA 362): acts upstream of or within, IEP PMID:19091803
- Mir496a (microRNA 496a): acts upstream of or within, IEP PMID:19091803
- Mir9-1 (microRNA 9-1): acts upstream of or within, IDA PMID:19091803
- Mir9-2 (microRNA 9-2): acts upstream of or within, IDA PMID:19091803
- Mir9-3 (microRNA 9-3): acts upstream of or within, IDA PMID:19091803
- Pnoc (prepronociceptin): involved in, ISO; IEA
- Prkce (protein kinase C, epsilon): acts upstream of or within, IGI with Gabrg2 (occurs in CNS neuron (sensu Vertebrata); occurs in cerebral cortex) PMID:17875639; IGI with Gabrg2 (occurs in CNS neuron (sensu Vertebrata); occurs in hippocampus) PMID:17875639
- Trp53inp1 (transformation related protein 53 inducible nuclear protein 1): acts upstream of or within, IDA PMID:11557757

Genes annotated directly: involved in, ISO (6):
- Glra3 (glycine receptor, alpha 3 subunit)
- Kcnmb1 (potassium large conductance calcium-activated channel, subfamily M, beta member 1)
- Ncam1 (neural cell adhesion molecule 1)
- Oprl1 (opioid receptor-like 1)
- Pten (phosphatase and tensin homolog)
- Rps6 (ribosomal protein S6)

Genes annotated directly: involved in, IEA (7):
Sod2 Slc23a2 Cybb Prkaa1 Spi1 Drd2 Dnmt3a

GO term: cellular response to ethanol
Any process that results in a change in state or activity of a cell (in terms of movement, secretion, enzyme production, gene expression, etc.) as a result of an ethanol stimulus.
Identifier: GO:0071361
Parent terms: is a response to ethanol; is a cellular response to alcohol
